Gene set: Bone Cysts
Species: Homo sapiens
Database: Enrichr library DisGeNET
Set type: genes associated with a disease
Resource: https://www.disgenet.org

Genes (16):
MMP13 PDGFRB STK35 ZBTB20 NOTCH3 SH3BP2 CAV1 AGPAT2 FGFR1 VDR TREM2 KRAS TYROBP BSCL2 FOS PPARG
